Organism: Homo sapiens
Source: CellMarker 2.0
Tissue: Skin
Condition: Basal cell carcinoma

Marker genes (1):
- ARHGEF17 (Rho guanine nucleotide exchange factor 17): experiment (PMID 33033234)

Cell type: Endothelial cell, Skin, Basal cell carcinoma
Cell Ontology: CL:0000115
Papers: AP-1 and TGFß cooperativity drives non-canonical Hedgehog signaling in resistant basal cell carcinoma. Nature communications 2020 (PMID 33033234)
